GO term: transforming growth factor beta1 production
Species: Rattus norvegicus
Database: Gene Ontology annotations
Description: The appearance of transforming growth factor-beta1 due to biosynthesis or secretion following a cellular stimulus, resulting in an increase in its intracellular or extracellular levels.
Identifier: GO:0032905
Synonyms: TGF-B1 production; TGFB1 production; transforming growth factor-beta1 production
Parent terms: is a transforming growth factor beta production
Aspect: biological process
Evidence codes: ISO sequence orthology

Genes annotated directly (3):
- Fosl2 (FOS like 2, AP-1 transcription factor subunit): involved in, ISO
- Col3a1 (collagen type III alpha 1 chain): involved in, ISO
- Jun (Jun proto-oncogene, AP-1 transcription factor subunit): involved in, ISO
